BL2768 (PRMT2)
Homo sapiens, Harmonizome dataset NURSA Protein Complexes

Set type: protein complex
Association: protein-protein complex associations by identification of protein in complex recovered using IP-MS
Measurement: protein complex by immuno-precipitation followed by mass spectrometry

Genes (230):
ACTG1, ACTG2, ACTL6A, API5, ARFGAP2, ATXN10, BLM, CCAR2, CCDC59, CCT2, CCT5, CCT7, CCT8, CDC5L, CDKN2AIP, CHD4, CHTF18, CKAP5, CLASP1, CLASP2, CNOT1, COIL, CPSF6, CSE1L, CTNND1,
CUL5, DDX17, DDX19A, DDX21, DDX39A, DDX3X, DDX3Y, DDX42, DDX46, DDX47, DDX5, DDX52, DEK, DKC1, DNAJA1, DRG1, DSP, DTWD2, DUX4, EEF1A2, EHD1, EIF2S1, EIF2S2, EIF4A1, EIF4A2,
EIF4A3, ELOA, ERCC1, EXOSC10, EXOSC2, FEN1, FHL2, FHL3, FNBP4, GABPA, GAPDH, GATAD2B, GCN1, GTF2I, GTF2IRD1, GTF3C4, GTF3C5, H1-10, HCFC1, HDAC1, HDAC2, HDLBP, HNRNPK, HNRNPLL, HNRNPM,
HNRNPU, HSD17B4, HSP90AA1, HSP90AB1, HSPA1B, HSPA2, HSPA5, HSPA6, HSPA8, HSPB1, HSPE1, IGFBP3, IMPG1, INTS7, KHDRBS1, KHSRP, KIF22, KIF2C, KIFC1, KPNA1, KPNB1, LARP1B, LMNA, MAD1L1, MAP2K2,
MATR3, MIDEAS, MKI67, MLH1, MOB1A, MON1A, MSH2, MSH6, MTA2, NACC1, NAT10, NCAPH2, NMNAT1, NOLC1, NOP56, NOP58, NPM1, NR2F2, NUCLEOLIN, NUDC, NUMA1, NUP93, NUSAP1, OR5D16, PARP1,
PATL1, PCBP1, PCBP2, PCBP3, PDS5A, PHF8, PHGDH, PI4KB, PKP3, PLRG1, POLDIP3, POLR1A, POLR1B, POLR1C, POLR1E, POLR1G, POLR2E, PPP1CB, PRDX1, PRPF19, PRPF40A, PTBP1, QKI, RAB33B, RACGAP1,
RAD50, RANGAP1, RAVER1, RBBP7, RBM28, RBM39, RCN1, RFC1, RFC2, RFC3, RFC4, RFC5, ROS1, RPA1, RPA2, RPL10A, RPL13, RPL14, RPL7, RPL8, RPRD2, RPS6KA4, RPS6KB2, RPS8, RTF1,
RUVBL1, RUVBL2, SANBR, SBNO1, SCAF8, SCRIB, SEPTIN9, SFPQ, SLX9, SMARCA5, SMARCB1, SMARCE1, SMC3, SNRPA, SNRPA1, STK25, SYCP1, TAGLN3, TARDBP, TARS3, TCOF1, TET3, TJP1, TJP2, TMPO,
TNF, TNPO2, TOP1, TOP2A, TOP2B, TPX2, TRIM28, TRIP13, TUBA1C, TUBA3E, TUBB, TUBB2A, TUBB4B, TUBB6, TUBB7P, U2AF1, UBTF, UCHL5, USO1, VGF, VIM, WDR36, WEE1, WRNIP1, WTAP,
YWHAB, YWHAE, ZNF292, ZNF648, ZNF703
